Organism: Homo sapiens
Source: Harmonizome dataset GeneRIF Biological Term Annotations
Set type: biological term
Association: gene-biological term associations from literature-supported statements describing functions of genes
Measurement: association by literature curation

Genes (576):
PRKN, ABCB4, CILP, MASP1, GAS5, KCNQ2, IL23R, MTM1, CIITA, CRP, GSK3B, NOTCH4, GDF15, MIR214, ATRX, CDH1, SLC11A2, MMP13, CYP2C19, FCGR2B, CFTR, WDR36, GCM1, APOH, POLG,
SERPINA1, UPF3B, CASQ2, PDE6G, PPARGC1A, COL15A1, SLC11A1, TYMS, UNC93B1, OPRM1, FSHR, MBD2, CHRNA5, NOD2, PLEKHG3, SHOX, MIR145, TGFBR1, SQSTM1, PON1, TERT, RGS4, SLC22A4, USF1, APOE,
CXCR6, ARL6IP5, PAX8, NBN, MAGI2, NQO1, KMT2A, BRD7, MCAM, HMGA2, CYP1B1, IL6, BCL6, INS, DISC1, TNNI3, HRH2, SEMA4D, TP73, MBOAT4, MEFV, MRTFA, VAX1, CYP11B2, FOXG1,
PCNT, CDKN2A, PIP4K2A, MIR30E, HAS2, DNAAF4, PQBP1, NSUN2, SACK1H, ERCC2, STAT1, CYP2E1, ABCB1, OPA3, HTR3A, LHCGR, ITGB3, SNAP25, CREBBP, WDR3, ESRRA, PLN, GAA, KCNQ4, HTR6,
CRYAA, SYNE1, ARX, MYH7, CYP2C9, CSMD1, SERPINB4, WTAP, KLK3, ADH1C, NR3C2, PROKR2, IL1RN, SOX2, CCNE1, PDGFRA, HLA-DPB1, OPTN, FDFT1, GRN, NFKB1, PROK1, SRF, TRIM39, MMP3,
GIGYF2, PRRT2, GSTP1, GPT, IL1B, SNCA, CHRNA2, CD36, GJB2, CNP, RUNX1, PEMT, MYH2, CDT1, OCLM, CXCL5, NPPA, MTR, GRID1, LEP, FBLN1, TFE3, CD209, GFI1, AR,
AMH, ABCA4, GIP, HAND1, APOB, NR4A2, ADH1A, IL2RA, CCND1, DUSP6, MIR196A2, CD46, KLRK1, TPPP, EFEMP1, PTEN, SLC6A3, PHEX, WNT5A, PDE4D, BCHE, GRHL2, FGF23, GP1BA, TNFSF14,
ZIC3, TTI2, SOD3, KCNQ3, PTPN2, CCL2, MIR34A, CHRNB4, ENTPD4, DDC, SLC25A14, MTRR, PLA2G7, MIR204, HTR1D, KIAA1217, ZNF366, TP53, BARD1, CBS, VDR, DRD1, DAOA-AS1, S1PR1, OGG1,
SLC26A4, CNTNAP2, ERCC4, COLEC11, TBX1, COMT, NEK1, SELENBP1, JAK2, LEPR, GATA6, CHRNA3, TBX3, BRCA2, CYBA, KCNS3, TNFRSF11A, LMNA, UNC13D, CNR1, JAG2, CAT, ART1, CALM1, PIK3C3,
SERPINE1, ALX4, EN2, CALCA, CRH, MYOZ1, MAOB, NFE2L2, KERA, IL2, HDAC2, SHANK3, HFE, WNT10A, CSMD2, SCN1A, ADRA2A, IRF6, F5, MBL2, IRF3, HSD3B7, CFC1, FGF2, EGF,
KCNJ5, VEGFA, KDR, CRKL, KLK15, HDAC1, UCHL1, DNM1, UGT1A1, IRF5, PALB2, MTHFD1, TNFRSF11B, CTNNB1, XRCC1, OLFM2, MT-ND1, CCND2, FOXP3, MPL, BDNF, MASP2, KCND2, BRAF, ADAM9,
IL10, ITGA7, HSPE1, GSTT1, MAPK3, RAD51B, MAFB, ATP2B2, MTF1, CDK5R2, ERBB2, GHRL, PDGFB, SEC24B, TFRC, PDLIM3, MIR137, H2AX, GBA2, NQO2, DRD2, MUC4, PMP22, CDK5, RECQL4,
VIPR2, USP2, CDKN1B, MED25, HTR2C, IFNL3, SSTR5, PRKCD, GDNF, MYOC, PRKCB, USP24, MEG3, ANXA6, HTRA3, SELP, LINGO1, ADAM10, BRCA1, MYH9, DES, ACVRL1, GRIN2B, GRM4, PPP1R1B,
PGAP3, TCF7L2, SLC25A27, AXIN2, CASP9, GMNN, ACE, GREM1, DGKH, RB1, ACP3, VCAM1, NKX2-5, SLC6A2, USP40, MIF, SGCG, FTO, IGFBP3, CYP1A1, YY1, PTGS2, LIPG, MAPT, GABRB3,
GRIN1, AQP4, RNF39, HTR4, CTLA4, MAGI1, NRG3, MAOA, CLPTM1L, ADRA2C, DLG4, PARK7, FASLG, CNR2, MUTYH, ITGA2, CCL3, OAS1, C3, PSIP1, GJB4, CCL4, SLC7A5, DAO, DDO,
PSEN1, MIR203A, CRHR1, GABRR1, SPRY4-IT1, PRDM1, CASP3, MSX1, PARP1, CSH1, GHR, SCN2A, ESR2, MTHFR, MIRLET7C, CHRNA6, SOD2, ZNF804A, OPRD1, SFTPB, SYN2, NTRK2, MPV17, COL1A1, BASP1,
KLRC1, HRH1, PTGDS, OXTR, PTPN22, HCRT, RELN, GABRD, SLITRK1, HTR2A, PAX7, STAT6, CDK2, TGFB1, MTAP, ABCC1, MT1A, ADM, HAMP, ZMYND10, NR3C1, LUM, RUNX1T1, CDKN2B, CXCL3,
HLA-A, MSR1, HDAC9, VPS35, NGFR, TNC, BRD1, APOA1, PLAGL1, GRM7, DBH, JAK3, CDK5R1, CRX, GATA4, KLF11, KLK2, H19, MSH2, CKAP4, NLGN3, CYP19A1, DRD4, NLRP3, CXCL12,
GCH1, SLC6A4, GDF5, CHURC1, HSD17B10, IL16, THBS2, APEX1, ABCC6, CD40, P2RY1, FGF8, CDKN1A, PRKDC, SEMA5A, MIR33A, STAT5B, PPP3CB, LRRK2, GC, BMPR2, CYP27B1, ZNF385B, NOS3, GHSR,
TLR4, MMP2, IL1RAPL1, NODAL, GP2, GABRA4, TTN, DRD3, CASP8, AKT1, CD27, OFC1, MIR146A, QKI, SLC6A8, XRCC6, AICDA, GCG, TNFRSF1A, ROS1, PTPN11, VLDLR, GABARAP, BRWD3, ESR1,
GTF2I, RTEL1, NRXN1, NOS1AP, PPARG, SMAD4, EPB41, CEBPE, STOX1, RBFOX1, FOS, CYP1A2, TNF, TBX18, SOHLH2, COL11A1, TLR9, ETV6, MECP2, KIF21A, NF1, IMPDH1, PDCD1, RNASEL, F11,
DMPK, DTNBP1, RUNX2, LRIG2, HOMER1, AMHR2, BAIAP2, COL4A3, APP, AHR, LMX1A, MCF2L2, SYNJ2, IL4, AVPR1B, LTBP2, DAOA, GSTM1, HUWE1, NAT2, F3, STAR, FAT1, RET, GATA2,
NEB, PGR, MMP9, SERPINB3, TGFB3, CYP17A1, DHFR, ELAC2, TLR3, RSPH1, DICER1, MIR143, HTR3B, TSHR, COL11A2, MIR135A1, TNFSF11, UCP2, GATA1, FBN1, CRISPLD2, PDE4B, ADRB2, MLH1, TPH2,
CAV1

Gene list: etiology
